Organism: Rattus norvegicus
Source: Alliance of Genome Resources disease annotations
Evidence codes: IEA electronic annotation

Associated genes (1):
- RT1-CE16 (RT1 class I, locus CE16): implicated via orthology, IEA based on HLA-A (Hsa)

Further genes annotated to more specific terms (25):
Ccl12, Ccl2, Chi3l1, Crh, Crp, Csf2, Dll1, Eln, Fcgr2a, Fcgr2al1, Fcgr3a, Ifng, Il17a, Il18, Il21r, Il4, Jag1, Mbl2, Mfge8, Mmp2, Mmp9, Ptpn22, RT1-Db1, RT1-Db2, Tlr4

Disease: central nervous system vasculitis
A vasculitis that is characterized by inflammation of blood vessel walls in the brain or spine.
Identifier: DOID:525
Synonyms: central nervous system angiitis; cerebral angiitis; cerebral vasculitis; CNS Vasculitis; granulomatous arteritis; postzoster arteritis
Parent terms: is a autoimmune disease of the nervous system; is a cerebrovascular disease; is a vasculitis
Child terms with annotated genes: temporal arteritis (25)
